Organism: Danio rerio
Source: Gene Ontology annotations
Aspect: cellular component
Evidence codes: ISS sequence or structural similarity

Genes annotated directly (2):
- dph2 (diphthamide biosynthesis 2): part of, ISS
- dph1 (diphthamide biosynthesis 1): part of, ISS

GO term: 2-(3-amino-3-carboxypropyl)histidine synthase complex
A protein complex capable of catalysing the transfer of the 3-amino-3-carboxypropyl group from S-adenosyl-L-methionine (SAM) to the histidine residue of translation elongation factor 2 (EF2), which is the first step in the biosynthesis of diphthamide. The complex is a Dph2 homodimer in archaea and a Dph1-Dph2 heterodimer in eukaryotes.
Identifier: GO:0120513
Synonyms: Dph1-Dph2 complex
Parent terms: is a transferase complex
